microRNA set: CEBPA
Species: Homo sapiens
Database: miEAA, miRTarBase mature

microRNAs (8):
- hsa-miR-1-3p
- hsa-miR-1226-3p
- hsa-miR-124-3p
- hsa-miR-125b-5p
- hsa-miR-138-5p
- hsa-miR-181a-5p
- hsa-miR-193a-5p
- hsa-miR-744-5p
